# regulation of isotype switching to IgG isotypes (GO:0048302)

Organism: Homo sapiens
Source: miEAA, GO Annotations indirect mature

microRNAs (7):
hsa-miR-124-3p, hsa-miR-151a-5p, hsa-miR-186-5p, hsa-miR-302b-5p, hsa-miR-302d-5p, hsa-miR-4668-3p, hsa-miR-548c-3p
